# MP_ABNORMAL_MYELOPOIESIS

Organism: Mus musculus
Source: MSigDB 2026.2.Mm, Mammalian Phenotype Ontology

anomaly in the process of, or atypical formation of myeloid cells from the pluripotent hematopoietic stem cells in the bone marrow from myeloid stem cells, including the production of leukocytes in blood, such as monocytes and granulocytes and precursor cells for macrophage and dendritic cells found in the lymphoid tissue

Members (118):
Abcg1 Adam17 Aire Alox15 Ank1 Asxl1 Bach2 Bnip3l Btk C1galt1 Cbfa2t3 Cbfb Cbl Cebpa Cebpe Chordc1 Chrnb2 Csf3 Csf3r Ctsg Cux1 Cxcl12 Cxcr2 Cxcr4 Dcc
Fbxo4 Fes Flt3 Flt3l Gab2 Gata1 Gfi1 Git2 Gt(ROSA)26Sor Hhex Hmga1 Hprt1 Id1 Ikzf1 Il10 Il10rb Il13ra1 Il17ra Il2rg Il3 Il6st Inpp5d Irf8 Itgb2 Jak3
Kat6a Kmt2a Kmt2e Lbr Lcn2 Ly6a Lyn Mcemp1 Mecom Mir146 Mir223 Mmp9 Morrbid Myh9 Mzf1 Ndst2 Nfkb1 Nfkbia Nlk Npm1 Nras Pdcd1 Pgm3 Pias4 Pik3c2a
Pla2g3 Pla2g4a Plcd1 Plek2 Plscr1 Pml Pnp Ppm1d Prkdc Ptpn11 Ptprc Rac2 Rb1 Relb Rnase2a Runx1 S1pr4 Samd9l Scmh1 Senp1 Sh2b3 Siglecf Sin3b Slc19a2 Slc29a3
Slc37a4 Smap1 Sod2 Spi1 St6gal1 Stat5a Stim1 Tcim Tet2 Tinf2 Tnf Tnfaip3 Tpm4 Tpsab1 Tpsb2 Tyrobp Vtcn1 Wdr1

Exact source: MP:0001601
